Organism: Homo sapiens
Source: Harmonizome dataset GO Molecular Function Annotations 2025
Set type: molecular function
Association: gene-molecular function associations from curated gene annotations
Measurement: association by literature curation

Genes (36):
- APP (amyloid beta precursor protein)
- BAMBI (BMP and activin membrane bound inhibitor)
- CCDC88C (coiled-coil and HOOK domain protein 88C)
- DVL1 (dishevelled segment polarity protein 1)
- DVL2 (dishevelled segment polarity protein 2)
- DVL3 (dishevelled segment polarity protein 3)
- FZD1 (frizzled class receptor 1)
- FZD7 (frizzled class receptor 7)
- LRP6 (LDL receptor related protein 6)
- MYOC (myocilin)
- NDP (norrin cystine knot growth factor NDP)
- RNF43 (ring finger protein 43)
- RSPO3 (R-spondin 3)
- RYK (receptor like tyrosine kinase)
- SDCBP (syndecan binding protein)
- SFRP1 (secreted frizzled related protein 1)
- WNT1 (Wnt family member 1)
- WNT10A (Wnt family member 10A)
- WNT10B (Wnt family member 10B)
- WNT11 (Wnt family member 11)
- WNT16 (Wnt family member 16)
- WNT2 (Wnt family member 2)
- WNT2B (Wnt family member 2B)
- WNT3 (Wnt family member 3)
- WNT3A (Wnt family member 3A)
- WNT4 (Wnt family member 4)
- WNT5A (Wnt family member 5A)
- WNT5B (Wnt family member 5B)
- WNT6 (Wnt family member 6)
- WNT7A (Wnt family member 7A)
- WNT7B (Wnt family member 7B)
- WNT8A (Wnt family member 8A)
- WNT8B (Wnt family member 8B)
- WNT9A (Wnt family member 9A)
- WNT9B (Wnt family member 9B)
- ZNRF3 (zinc and ring finger 3)

Gene list: frizzled binding
Interacting selectively and non-covalently with the frizzled (fz) receptor. (Gene Ontology, GO_0005109)
Link: http://amigo.geneontology.org/amigo/term/GO:0005109
